Organism: Arabidopsis thaliana
Source: Gene Ontology annotations
Aspect: biological process
Evidence codes: IMP mutant phenotype

Genes annotated directly (4):
- AT1G66810 (Zinc finger C-x8-C-x5-C-x3-H type family protein): acts upstream of or within, IMP PMID:25228083
- MYB52 (myb domain protein 52): involved in, IMP PMID:23781226
- AT1G79620 (Leucine-rich repeat protein kinase family protein): acts upstream of or within, IMP PMID:29678858
- ZFP2 (zinc finger protein 2): acts upstream of or within, IMP PMID:39999844

GO term: negative regulation of secondary cell wall biogenesis
Any process that stops, prevents or reduces the frequency, rate or extent of secondary cell wall biogenesis.
Identifier: GO:1901347
Synonyms: down regulation of cellulose and pectin-containing secondary cell wall biogenesis; down regulation of plant-type secondary cell wall biogenesis; down regulation of secondary cell wall biogenesis; down-regulation of cellulose and pectin-containing secondary cell wall biogenesis; down-regulation of plant-type secondary cell wall biogenesis; down-regulation of secondary cell wall biogenesis
Parent terms: is a negative regulation of cell wall organization or biogenesis; is a regulation of secondary cell wall biogenesis
Regulates: negatively regulates plant-type secondary cell wall biogenesis
